histone H3K27me3 reader activity
Arabidopsis thaliana, Gene Ontology annotations

A histone reader that recognizes a histone H3 trimethylated at lysine 27.

Identifier: GO:0061628
Parent terms: is a histone H3 reader activity
Aspect: molecular function
Evidence codes: IBA biological aspect of ancestor; IDA direct assay; IMP mutant phenotype

Genes annotated directly (9):
- SHL1 (PHD finger family protein / bromo-adjacent homology (BAH) domain-containing protein): enables, IDA PMID:29930355
- TFL2 (uncharacterized protein): enables, IDA PMID:17542647; IDA PMID:17676062
- JMJD5 (2-oxoglutarate (2OG) and Fe(II)-dependent oxygenase superfamily protein): enables, IDA PMID:30859592
- AT5G16680 (RING/FYVE/PHD zinc finger superfamily protein): enables, IDA PMID:33277495; IBA
- AT5G61090 (Polynucleotidyl transferase, ribonuclease H-like superfamily protein): enables, IBA
- AT4G11560 (bromo-adjacent homology (BAH) domain-containing protein): enables, IDA PMID:33277495; IDA PMID:33433058; IMP PMID:33433058
- AT5G61120 (zinc ion-binding protein): enables, IBA
- AT5G61110 (zinc ion binding protein): enables, IBA
- AT3G02890 (RING/FYVE/PHD zinc finger superfamily protein): enables, IDA PMID:33277495; IBA
